Gene set: Chromosome Condensation
Species: Homo sapiens
Database: Enrichr library Elsevier Pathway Collection
Set type: genes taking part in a curated pathway
Resource: http://www.transgene.ru/disease-pathways/

Genes (15):
- SMC2 (structural maintenance of chromosomes 2)
- PLK1 (polo like kinase 1)
- SMC4 (structural maintenance of chromosomes 4)
- NCAPH (non-SMC condensin I complex subunit H)
- ESPL1 (extra spindle pole bodies like 1, separase)
- PARP1 (poly(ADP-ribose) polymerase 1)
- AURKB (aurora kinase B)
- NCAPG2 (non-SMC condensin II complex subunit G2)
- NCAPD2 (non-SMC condensin I complex subunit D2)
- NCAPG (non-SMC condensin I complex subunit G)
- CDK1 (cyclin dependent kinase 1)
- STK4 (serine/threonine kinase 4)
- NCAPD3 (non-SMC condensin II complex subunit D3)
- NCAPH2 (non-SMC condensin II complex subunit H2)
- AURKA (aurora kinase A)
